NuA4 histone acetyltransferase complex
Candida tropicalis MYA-3404, Gene Ontology annotations

A complex having histone acetylase activity on chromatin, as well as ATPase, DNA helicase and structural DNA binding activities. The complex is thought to be involved in double-strand DNA break repair. Subunits of the human complex include HTATIP/TIP60, TRRAP, RUVBL1, BUVBL2, beta-actin and BAF53/ACTL6A. In yeast, the complex has 13 subunits, including the catalytic subunit Esa1 (homologous to human Tip60).

Identifier: GO:0035267
Synonyms: TIP60 histone acetylase complex; TIP60 histone acetyltransferase complex
Parent terms: is a H4/H2A histone acetyltransferase complex
Aspect: cellular component
Evidence codes: IEA electronic annotation

Genes annotated directly: part of, IEA (12):
EPL1, EAF7, NBN1, ACT1, VID21, ESA1, EAF6, CTRG_02827, YAF9, ARP4, SWC4, EAF3
